Organism: Homo sapiens
Source: DSigDB
Evidence: PubChem bioassay activity

Targets (2):
- CYP2C9 (cytochrome P450 family 2 subfamily C member 9): Potency 0.3162 uM
- HPGD (15-hydroxyprostaglandin dehydrogenase): Potency 4.4668 uM

Compound: NSC292213
